FOXA2_HepG2_hg19_2 (part 2 of 2)
Homo sapiens, Harmonizome dataset ENCODE Transcription Factor Binding Site Profiles

Set type: transcription factor binding site profile
Association: gene-transcription factor binding site profile associations by binding of transcription factor near transcription start site of gene in cell line
Measurement: transcription factor DNA-binding by ChIP-seq

Genes, continued:
APOB, SERPINF1, VASN, ABCF2, PDE12, BMPR2, DCTN6, APBB2, NHLRC3, NDUFAF1, PHLDB2, MIR1976, MIR3191, TM6SF2, LAMB1, ZHX1-C8orf76, CSF3, CCDC90B, VPS4A, CDK9, SP3, LARP1B, SNORD50A, ASL, TIMM50,
TTC32, NPAT, ZNF510, HSPA2, INSL4, MIRLET7D, H4C16, DYNLRB2, YIPF4, PANX1, TBC1D5, ARFGEF1, GEMIN2, ZNF606, ATP9B, DHX8, RNF138, RPL22, TEN1-CDK3, KLF9, APOH, MLXIPL, GOLGA5, ST8SIA1, STXBP4,
HOXA13, SEC24B, MARF1, CLDN24, IQGAP2, ASB9P1, RBM22, SLC25A13, UCK2, SELENOI, ANKHD1-EIF4EBP3, MTVR2, AKAP9, CYB5A, HLCS, PJA2, LOC440700, GIPC1, CLPB, BMP2K, PHTF2, LSS, TTLL1, TYMP, GABPB2,
CCL19, METAP1, SMAD3, MED17, MDH1, CTIF, PDX1, RASA1, ARFGEF2, MEP1A, EEA1, LSM3, HEATR5B, DDX54, CDCA2, ZKSCAN1, CIAO2A, TIFAB, BNIP2, SIT1, ZNF627, LASP1, SNORD71, PLD1, LSR,
CDCA7, STX18, ITIH4, ATIC, SZRD1, PSMA5, RNF135, DNAJC10, CCNB1IP1, ABCC2, SPDEF, RNF128, CRIM1, CHAF1B, ACOT9, H2BC17, DNM1L, H2BC8, MIR1471, RITA1, CCN2, NHEG1, ADM, CEPT1, IL3RA,
MIR3148, BLOC1S5, PEX3, SEMA6C, MCM3AP-AS1, THADA, C3, IGF1R, MAGI1, MIR4470, HUNK, NEK7, ZFC3H1, GINM1, ASB4, EIF2AK3, RAPGEF5, KRABD5, RNASET2, SLFN5, HSD17B6, ANKS4B, RPAIN, TMEM212, FGF19,
SIN3A, SSUH2, PLEKHS1, CDC45, FKBP3, C1QA, GTSF1L, ZNF724, SLC25A33, SFPQ, H2BC12, ASB3, MIR300, YTHDC1, RNF144B, FNDC4, STX16-NPEPL1, WDPCP, OLA1, PLXNA2, AEN, MCHR1, DNAJA1, BRD10, EIF1,
DDX18, SCAF8, ADAT2, LSG1, GLRB, TIMM9, MDM2, SLC30A1, CAND1, NSD3, MRPL11, DRC4, GTF3C2, MIR609, ZNF766, MBOAT7, MORC4, PDHB, LINC00189, COPS2, POLK, EXOC3L1, SNTB2, TUBGCP6, TMEM51-AS1,
SEMA3C, SFTA3, GALNT13, KCNN4, ZSWIM7, DRG1, TRPM6, HSD3BP4, LOC285740, MIR4521, PBX4, PAPOLG, PET117, KLF12, SLAIN2, SLC39A10, NEK8, MSH2, SENP6, SNRNP35, MAGI2, GOLGB1, ACSS1, KLHL18, POLR3A,
SYNJ2, BAG2, TTC39B, FSD2, NXT2, PLK4, H2BC4, SLIRP, DHRS7, SLC20A2, TRIR, ARTN, FN1, TEDC2, CDV3, ARL2, ANO2, ARRB1, MIR376B, NKD2, MDK, C9orf152, TUT4, FBRSL1, CDC16,
RNF185, ACVR2B, STEAP2, RAB3D, VNN3P, THOC5, CD109, CYLD, CHCHD4, RCCD1, LPCAT3, ANKRD44, CXCL2, ZNF770, MIR375, SCARNA2, RUNDC1, F12, TAFA2, FARSB, FLOT2, SLC25A5, NHERF2, USP22, CEP44,
LOC100129917, MT2A, ABLIM1, GATAD1, SLCO2A1, TNRC18, BATF2, MIR4317, PRUNE2, MACROD1, IFI35, RHOBTB3, PCCB, MASTL, CARMN, NNAT, OS9, ABHD8, TRMT1, RTN4IP1, TOP1, SCML1, PLK3, WDR43, NRM,
H2AC15, PIH1D1, RNF39, MIR548J, NODAL, MBTPS1, ADGRF3, TP53INP2, PROS1, TFF3, MYL5, THAP9, GATB, GNG10, PART1, DLG2, TST, MRPS5, EP300, DYNLT2, LRSAM1, ZNF546, LOC93622, KCTD7, RASAL2,
APOL3, ZG16B, AFF1, BAMBI, FAH, CSNK1D, LOC100507250, FOXRED1, ZNF579, DHRS4, H6PD, CLEC3B, IL4R, SPRING1, DNAJB4, NOC3L, ANKRD12, SPG11, KARS1, TANK, TBL1XR1, ING2, KIDINS220, FKBP1B, ABCG5,
ARIH1, PDZD7, TAF4, RNF214, MIA2, PEX5, CSNK1E, NEBL, ZC3H14, TMEM60, SLX4, VTRNA1-1, MIR4708, LOC100506746, POC1B-GALNT4, PPOX, TWF2, ITIH1, RNF43, ZDHHC2, CST3, PJVK, BRD8, HSD17B4, ZNF649,
EPC2, UNC45B, TTC13, FRY, LOC100506585, FMNL2, LOC100133315, LATS2, KLHL41, WDFY2, SNORA3A, ZNF3, HEXIM2, RABGGTB, DNAJB6, ALG10B, RALBP1, SNX30, TMEM165, PPP2R5C, GALP, ZRANB1, CX3CL1, HSPH1, MAMSTR,
PARP16, PM20D2, CAVIN2, BAZ2A, APAF1, CPS1-IT1, GUSBP2, NECTIN2, ZBTB37, OAT, BCAM, HYAL3, SAMTOR, STX17, GLO1, RMRP, PGP, CD248, FCGR2A, SPPL2A, ARB2BP, SASH1, GPR150, RIF1, DNAJC2,
ELP2, NT5M, EWSR1, MRPL53, MIR629, CACNA2D4, SLC35A1, ARSL, NIPBL, UBE2R2, SNX29, RBM26, PCLO, ATP6V1D, SDF2L1, CDHR3, PIK3AP1, MAP2K3, ADRM1, DYRK2, UGDH, RPL21P28, RIPK2, ACTN4, TRPM7,
MAML2, H4C4, TMBIM1, CDK16, MYSM1, EIF2AK1, ESCO2, PRDM10-DT, SOX13, STARD4, ADGRG6, USP4, SH3GL1, ZNF620, KLHDC10, CATSPERZ, NELFB, HYOU1, SMC3, B4GALT4, RFC1, ZFP82, FOXO1, SAP30, FAM161B,
CHMP5, PEX1, SMARCAD1, SLC45A4, BRD3, DRC7, SEC16A, PDGFC, DMAP1, LCORL, OTOR, ERCC8, CNOT6L, LAS1L, RETREG2, EMC8, C6orf89, RNF44, SLC30A4, TOMM34, FKBP1A, PKIB, RAB3IP, ALG10, HBA1,
TMEM177, MLLT10, FAM135A, TGFBR2, HIRA, FAHD1, ST6GALNAC6, VPS53, ADCY10, ELK4, SH3KBP1, TNS3, HPCAL1, NFE2L1, MIR484, REPS1, RMI2, WASF2, MOB2, GET3, ARAP2, SMCO4, DUSP6, PCSK1N, TSHZ1,
EFNA4, RMP64, H3C8, AP2A1, ELOF1, ERAP2, TIMM8B, BCL10, MECOM, ST20-AS1, DOCK5, SLC22A1, KIF20B, AMBP, BPIFB2, RPPH1, CHRNE, LSMEM2, MIR3622B, HBP1, SNRPD3, MEMO1, PLEKHB2, MAX, CNPY1,
SLC25A23, RIN1, XRRA1, CASC3, MIXL1, SLC34A3, RPL18A, PROX1, TIMM8A, IFT43, FNDC3B, RAB42, ST3GAL3, CLCC1, GALT, RNPEP, PRPH2, MIR3189, MIR4654, BFSP1, MAN2A1, TCF12, CDKN2D, NEK6, MIR4321,
H3-3B, STRIP1, SULT2A1, ZNF668, ZNF765, AP4S1, G3BP2, GBP3, GALNT18, TCF7L2, C8G, MINDY3, PRDX3, SP9, DMXL1, CYP1A1, PATZ1, GATD3, MCCD1, FBXO10, PELO, PEX13, GALNT4, BOC, UROC1,
HNRNPH2, MTMR11, RBM33, MAN2C1, WBP1, MIR3193, C12orf75, DNAJC25, GOLGA8B, IER5, CDAN1, DVL3, NUP153, TBL1Y, PRNP, SLC35F5, NCKAP5L, NAP1L4, B4GALT1, UBE2L6, GCAT, PTCD3, PHF20, WNK4, DNAJC22,
STXBP1, MIR33B, ANKRD65, KDM3A, MIR4442, DEPDC1B, PDZK1, SLEAR, EMC4, ATM, SNED1, OTUD4, AVPI1, PSMA3-AS1, LOC283335, HDAC1, SHC2, NDUFS3, UNKL, SOX5, DRICH1, KLF4, E2F6, LINC01588, H2AC13,
LOC100190940, RB1CC1, FAM161A, C5orf15, H2AC21, KCNJ9, AKAP4, SMG5, AP5S1, KLF2, DIO1, TTF2, C11orf91, ACOT8, NDUFS6, PDLIM3, SPATS1, FBXO30, TLCD1, COG3, THAP6, MIR26B, SELENOF, WSB2, GSG1,
BOD1L1, NAPB, NOP14-AS1, GPT2, ZNF444, GPBP1L1, SOD3, CIZ1, STRADB, BROX, FAM221B, DSG2, ZNF335, SEC61A1, LAMB2, LDLRAD4, CPN1, GTF3C3, LINC00254, MMP25, UIMC1, ZNF250, MARCHF5, LOC100507501, FUT2,
MRM1, LOC100128531, IREB2, TMEM150C, LAMTOR1, ATP5MK, MAF, RTL10, FBXL17, CSTPP1, PPP1R1A, ZBTB2, PHAX, FLJ42351, SLC25A40, DSTYK, ATAD3A, LIN7A, GSK3A, JCAD, FABP1, TRIB1, EIF4ENIF1, TOX3, ATP13A1,
USP1, VKORC1, CCL16, PLEC, PROC, SERPINA6, LRRFIP2, SRSF3, SELENOO, OSTC, PALM, TRAPPC6B, MIR4673, ISG20, SNX14, ACOX3, HSD11B2, ZCCHC3, ANKMY2, CHD6, ECHDC1, LOC100507564, ZNF580, KYAT1, AGPAT1,
BOK, TBL1X, INE2, TMEM8B, KDM7A, CDH26, MEIOB, IL17RB, LOC648691, DCAF11, RPL37A, MIR4426, HR, MRPL1, ACE2, S100A13, TRIM24, ZNF394, LDLRAD1, LRRC56, ST7-AS1, PPM1L, AOPEP, TLE4, EML2,
CDC42BPA, ANTXR2, SYT7, IL17F, MCEE, NCAPH2, RHO, RNF41, ZCCHC17, UBE2D3, SLC25A30, GINS3, ERI2, PAXX, CHIC2, MMP11, LOC100287036, RNF121, SNX12, LIMK2, MIR630, ERGIC1, SEH1L, SH3BP4, TINAG,
XRCC4, RSBN1L, SPMIP10, ZNF266, LOC728743, NDEL1, FEM1B, MEN1, SUMO1P3, ATPSCKMT, PPP4R3B, PNLIPRP1, PUS10, NAB2, WEE1, NBEAL1, POLR1G, GARRE1, POLR2I, COPS7B, MAGOH, COX4I1, ZNF500, HMGCR, ANGEL1,
OSBPL9, HIPK1, FUNDC2, TBPL1, PTCH1, MIR554, UNC45A, NET1, TFPI, H2BC9, CFAP126, KLHDC2, ACOX1, HOXD1, ATOSA, PHOSPHO2, POC5, CFHR4, PLOD2, PRRG4, ZNF22-AS1, RBM34, H4C2, GATA4, SNRNP70,
UGT2B7, CHPT1, TEAD4, DNMT3B, RFX3, CDC42EP1, RIBC2, ZBTB7B, TEX101, SP1, PNISR, ZBTB26, ZKSCAN2, SRP9, ZFYVE26, OSTF1, ADSS2, ADRA1A, KLHL20, BOK-AS1, MIR4437, TSPAN4, CXXC4, SEL1L, KRT19,
TSNARE1, MYO10, CARD8-AS1, PPP1R15B, C8orf44, DEF8, POLR1D, MIR638, PPIL3, SULT6B1, ARHGAP21, SOCS1, ITGB3, DRC12, DHX33, SLC22A11, PRAME, TNFSF4, MIR4756, KIAA1328, ANKRD1, CA5A, NUMB, TIGD2, LMNB2,
ICAM5, SCO1, ARF6, CENPA, LMCD1, PPP1R15A, BKGD, RNASE7, UBE2F, SUFU, DTNB, TBC1D19, SEMA4C, WDR35, ADAM8, UCP3, SLC25A16, CLGN, DNAJC5B, SENP7, MVK, JADE1, XPOT, SCARA3, AASS,
HDAC8, AOC4P, RPL35A, BACH1, NEK11, KRAS, MIR4429, CBLL1, H2BC3, CENPW, ARL14EP, CACFD1, TMEM168, NUDT5, SIRT6, KLKB1, MAZ, SLC43A2, DOCK7, HNRNPK, PPP1R13L, ALMS1, RAVER1, LOC100507389, ARNT,
AACS, MMUT, TMEM69, PPP1CB, AARS1, DDX3X, UTP18, MRGPRF, NUBPL, GPBAR1, SMIM14, SIAH1, REEP4, COQ8B, PDGFD, NOP14, IKBKG, MYL6B, STYXL1, SLC39A1, NUS1, CKAP4, NR1D1, POLQ, NIPSNAP3B,
DYM, TSGA10, FEM1C, IL31, BTN1A1, UTP14C, MAN1A1, NUP88, SLC38A10, ALDH9A1, ARID4A, CNTROB, TM2D2, CFAP157, TOR1AIP1, CDH8, RPL27A, SCP2, SMPDL3A, YME1L1, RND2, RFC3, IRF2, RTP3, PDE1B,
SCAF1, DNAJC5, PTRH2, TYRO3, ARMC5, REEP2, HGSNAT, LOC100130880, CTNNBL1, LOC100131496, CYTH1, SLC25A10, MTRF1L, RGPD8, ARMCX5, ZBTB25, NDUFS7, COX6A1, NACC1, TTC21B, RETREG1, ESRP2, XIRP2, CNIH1, CDA,
FKBP1A-SDCBP2, FOXO3, CES1P1, TTC4, ADH6, KLHL21, CARMIL1, MIR3143, AKTIP, SLC25A5-AS1, EDA, AIFM3, ZNF343, SON, PCGF2, SNORD12C, CDC37L1, KLHL28, NARS2, AMMECR1L, CILK1, GBF1, CFAP61, WNT11, SLC25A53,
ZNF225, ZC3H15, SRGAP1, INO80B, NFAT5, MOSMO, MISP, GNA11, SLC2A10, BORCS7-ASMT, SUN2, RNASE4, RDH5, HEBP2, UBE3D, BAK1, H4C12, KIFC3, ESD, FTCD, ABCD4, ZIM2, NARF, LOC100128288, NOL4L,
ALDH4A1, HOGA1, RSU1, PRICKLE1, ZKSCAN3, ANGPTL8, MIS18BP1, MFGE8, ZNF408, METTL27, ZNF189, GAS2, ACOX2, ABHD15, TMEM205, MIR3141, TRIM8, RTTN, SLC18B1, MGRN1, PIP4K2C, TPST1, ARIH2, CLCF1, H2BC5,
ADPRM, ABAT, CDKAL1, FAM186A, USP49, LOC100507373, RPL23AP53, BBC3, PTPN9, RPL13, DENND2C, APOLD1, ALG1L2, SNORD12, PPP2R3C, TSEN34, HMBOX1, BCL2L13, MIR2861, USO1, CTSE, UQCRB, EEF2K, DRG2, NDRG1,
RXFP4, ZNF77, MYB, CA14, NUPR1, DNAJB12, RNF20, ZNF329, PGM1, EVC2, GRB7, XPR1, CPB2, GPRC5B, STAP2, COBLL1, KLHL23, SNORD17, SLC25A21, HMGB1, SNRPE, ASAP1-IT1, HSP90AA1, CCSER2, BCAP31,
MIR1281, TATDN3, EPO, MPST, DNAAF1, IGFBP1, SNORD34, HEPACAM, ARL8A, NUDC, NEK4, DDX12P, PLG, TPRN, CSPP1, DDX39B, TIPARP, PCGF5, TESK2, COL2A1, DNAJB14, ARSF, PLXNB1, SNORD104, SQOR,
FGF21, STX7, UBR4, REEP5, SLC10A5, FOXQ1, YTHDF1, LINC00518, PTPRH, MIR4729, HSD17B11, H1-2, PLPP3, FOXD3, SREBF2, COASY, ATP5MG, AARSD1, CLPX, MCM7, SNX1, RPS6KA5, KRR1, MIR654, GORASP2,
GCGR, PRR13, RNU5F-1, ELK3, AKAP7, PDSS2, DNAJC30, TSC1, AGPAT5, SPEN, ENY2, SNORC, TBL2, HES1, MAGI2-AS3, ACSM4, RAN, CLHC1, STAT5B, SH3RF1, PACSIN3, MAP3K2, EDEM3, MEGF9, INMT-MINDY4,
AFG2A, F2RL1, PARL, ITGA2, SPATS2L, CTBP2, FUT5, ACO2, C4BPB, BTBD19, RND1, SNORA2B, MYC, GLYR1, PINX1, RERE, MIR1915, RHOF, MIR545, IFT46, METTL3, SNORD49B, MAB21L4, SEPTIN9, FAM47E-STBD1,
MIR4672, POLD3, PCSK9, MYORG, ISL2, CEP55, DUSP1, MPZL3, SBK2, PTGR2, GPKOW, SARM1, CCL20, CYP27A1, LOC389765, PDLIM4, NDUFV2, SOD2, ANO6, SLC7A11, ZNF140, TRAPPC5, SLC30A7, NEURL2, TBC1D10B,
NLE1, BTD, PLEKHA5, REX1BD, BAZ2B, MIR376A2, CCNK, SLC27A5, PANK3, PTPN21, LOC143666, SRPRA, MANSC1, MIR135B, ODAD4, DHRS13, TET2, BORCS7, TNFRSF19, GART, ZFAND6, SMARCC2, HOTTIP, KRT18, CENPC,
SPACA5, DRC1, HNRNPA1L2, SLC1A5, PRR18, OMA1, MIR17HG, SAXO2, GOLGA2, MIR4749, DEK, RABAC1, FDX2, RNF170, THOC1, PREX1, LPP, RASSF4, PAWR, HMGN4, TBC1D16, RPP14, ZFP91, LLGL2, SOCS2,
EI24, C2CD5, UHRF1, LOC400927, PGK1, GLRX2, CCDC163, MIR301A, FDFT1, CASP10, GKAP1, ABHD12, CARD14, PIP5KL1, FAM53B, VIT, APOC1P1, WDR11, MDC1, DRC8, ASGR2, MINK1, FHIP1A, AGPAT3, GPX7,
BTF3, CLDN2, MAP3K15, CDON, TK1, RPL7L1, ABTB2, LSM14A, TCF7, PLPP6, MZT2A, ADAMTS12, RASSF5, SYNJ2BP-COX16, ARHGEF3, POC1B, MLYCD, PAPLN, PCBP1-AS1, RSRC1, PRM1, ZNF439, RNF103-CHMP3, HMGCS2, GNPAT,
MOGAT3, CEP350, RNF186, ZNF570, TCF4, MORF4L1, CYP4F24P, ZSCAN25, IL9, H3C2, ACTB, NUP58, ZNF784, ITFG2, TP53I3, PRCC, C21orf58, MIR22, SLC47A1, NT5C, KCTD3, TRIM34, MYL6, NAIF1, NDUFB3,
ST6GAL1, PRKRA, H3-3A, ST7-OT4, HACD3, SNORA31, CMIP, GMEB2, NDUFC2, CERT1, JAKMIP3, EVC, USP5, TOMM40L, PIP4K2B, FFAR1, MIR3188, TTL, OGFOD1, WARS1, GXYLT2, TRAPPC14, BTN3A2, STRN, ARHGAP1,
IDH3B, SLC7A5, ANKRD9, GRHL3, SNX33, EXOSC10, HIGD2A, SNORD139, LARP1, ITGA1, VIPAS39, SUGT1, OAS2, DHTKD1, MISO1, C7, TRIP13, CLTC, LINC00313, GTPBP2, GOLPH3L, MMP15, INTS6, DROSHA, FXN,
ICAM4, AKR1C3, SLC2A2, POLR1C, GLA, TIMM13, ZBTB11, CYP7A1, PTTG2, OR4K2, BAIAP2L1, CCDC85C, MBTPS2, NDUFAF2, LOC100128398, UBA52, TUT1, CXCL17, UQCC4, RSRC2, ZCCHC10, RABGGTA, BAIAP3, OGFR, EXOSC9,
MET, EXT1, NAA20, CCDC50, GNPNAT1, VPS54, KIAA0408, DBF4, SLC23A2, RBFOX2, EFCAB11, PMEL, CTSD, KCTD14, ZNF548, ZNF700, XTBD1, WDR6, MAP3K1, POGZ, ZNF646, TRAF3IP2-AS1, PPID, JADE2, SGPP1,
MCM10, OR2F1, SPATA18, SCARA5, ASXL2, LRCH1, WASHC3, SLC7A6, SELENOW, TMEM59, CHST7, SLC9B2, NDRG2, DYDC2, ENO1, NBR1, SERPINA11, PACRG, CCDC107, ILF3, BUB3, CCND1, TAPT1, N4BP2, DDIT3,
ASH1L, GCDH, GSTCD, SWAP70, RNF126, ABCG8, ZBTB4, MBD6, CCNE1, CCNI, GPR108, ALLC, PPARGC1A, TINAGL1, CTSV, CDC14B, VPS72, TBX3, NRTN, ZNF551, KCNG3, CDKN2AIP, ASF1A, FCHSD2, AIDA,
OSR2, FIGN, PA2G4P4, ABCC11, CBLB, KATNB1, TMEM141, C17orf58, LINC00265, NIBAN1, LOC100289230, TM4SF1, SNRPC, LINC01554, NUDT2, ARPC1B, POLDIP2, RNASE2, ST3GAL2, ZNF688, ERBB3, SLC49A3, MAP3K8, RNF4, YTHDC2,
PAK4, MGME1, NALF2, IFITM2, PBRM1, CENPV, PHF10, SEPTIN12, SLC6A14, CARD8, ABHD2, TOR2A, LMO4, RNF125, RPL12, ABCB6, ZFP91-CNTF, BNIP5, IER5L, NUDT17, MRGPRX3, SLC5A2, TMCO4, DHX40, UBR2,
DAB2, HSP90B1, CEP19, TCAM1P, NR1H4, ANKRD36B, CDK11B, MRPL37, CTSB, MKRN1, DBNDD2, STAT3, CDK11A, PEX12, LRPPRC, CLOCK, RPL3, PHF5A, ZNF561, CATSPER4, CTBS, CADPS2, A1BG-AS1, KLHL15, CLDN22,
HNF1A-AS1, AGPS, SMAD1, RBP4, PTEN, MTR, CASP4, DEDD, CCDC190, RAB43, SSBP3, CNN3, SLC26A1, WSB1, CCDC43, DRC3, PRXL2C, CACYBP, COQ8A, ASAH1, SLC9A5, ELMOD2, CBY3, CTNS, ZNF585A,
TBCB, REXO4, GNG7, SIRAL1, AP1G1, ERGIC2, SHF, MIR3678, ZNF487, KIAA0930, ZNF687, IKBKE, MMP24, DYNC1I2, GOLT1A, MGC16275, SERPING1, SH3TC1, LRP3, LACTB2, RHOBTB1, MED23, ORC4, BATF, CYREN,
WWP1, STARD5, SEC16B, IRF2BPL, ISX, CASP6, MGST2, LINC03042, SNAP29, HMCN1, TPD52L2, DDI2, RIPOR1, SULT1C2, TSPAN8, GNG5, DNAJC1, CCDC146, MIR1306, UBE2B, ENC1, AP2S1, CFAP144P1, LRIG2, MCM6,
POLR3H, IGSF1, LIN9, CIMIP6, SNX7, TMEM41B, NQO2, PSMD9, MSH6, RPS3, CEP57, RBM41, EIF2S1, PSMB1, ERC1, WNT4, PEX26, IL27, PCM1, NHSL3, BATF3, VEZF1, LNX2, ATF2, ARID3A,
SAAL1, PFKFB4, UBE2G1, PIBF1, ZNF24, BCL6, LOC100379224, PHF14, SREK1, RMND1, LOC256880, TCEAL8, UBE2E2, NPLOC4, SNORD125, TIAL1, SELENOP, IMP3, SAA4, SNORA67, RPS27A, SLC13A2, TOP2A, LCK, QDPR,
NPC1, CRLF2, NDUFAF5, WRN, WHAMMP3, ATXN2L, PAH, CTTNBP2NL, TRMO, PSMB7, KMT5C, TCP11L2, MCCC2, UMPS, PHYHIPL, TRMT61B, EMG1, MTPAP, DHRS7B, RALGAPA2, DMTN, AADAC, PTPN11, ANKRD40, RIN2,
PSMG2, DUS4L, CDYL2, MIR2276, H2BC21, LBX2, PIGX, ST20, SLC35D2, CCND3, UNC5CL, FLJ13224, RFFL, RBM18, PUSL1, LOXL3, LYPLA2, REEP3, TGM3, UBC, LOXL4, MIR3652, AGXT, SCRN3, PPP2CA,
LAMB3, LRIG3, OR4D6, NR2F6, AFG3L2, WDCP, PPIAL4D, YY1AP1, MRPL45, LRP2BP, HRCT1, CLK4, DXO, RAP2A, SLC22A25, PCSK7, RNF207, IKBIP, PDE6C, SYVN1, LOC81691, TXNDC11, TALDO1, GGPS1, DOK6,
PKM, CHD9, RSPH14, CNKSR1, ATG2B, BCAS1, ASAP3, IFT20, SLC17A2, SMARCB1, CDIPT, PHTF1, FBXW11, MRPL15, NFYC, HTT, NDUFS1, ZER1, SARDH, ERBB2, TMEM14C, APOL2, GIMAP5, DYDC1, SEMA3B,
CFAP418, MREG, XPC, WIPI1, ANXA7, MRPS16, AGTPBP1, PPP3CB, CMTM6, FAM43A, TRIM15, BPTF, H3C3, FETUB, PABPC1L, INPP5D, HEATR5A, MIR663A, MIR4726, GTF2B, LAMA4, HTR3B, MIR30C1, PIWIL2, RNF181,
ORM1, LMF2, ETFB, CDC42BPG, ZNF268, FGFRL1, PABIR3, DNMBP-AS1, SNRNP40, THAP2, CDCA7L, TSPYL4, LMAN2L, INTS9, TMEM179B, TUBD1, KIAA1755, AIFM2, PPHLN1, RAPGEF6, ZMIZ1, TMEM114, PNP, MRS2, KRT23,
PDCD6, FRMD1, DBT, NUAK2, EPS15, SGMS2, SDHB, CLDN19, TSLIG3B, SNHG5, PABIR1, NRARP, SNORA84, PSMC2, MIR1244-3, ZFYVE9, CARNS1, DDB1, MIR3175, MRPL21, TCOF1, SOWAHB, PARD6B, MIR3928, MORF4L2,
SERINC3, ATP6V0E2, UPP1, NOSIP, TSTD2, DAPK1, ETV5, SIK3, SRSF1, GTF2A2, RIPK1, SORL1, LMBRD1, ACTRT3, EIF3D, NR1H2, ORMDL1, ZNF69, DNAJA2, SNORA36C, WDR19, ATP5MGL, DTNA, ADAMTS9-AS2, DCLRE1C,
CDK5RAP2, TNFRSF21, ELL, WBP11, ZMYND10, KLHL36, C8A, LEO1, NR2F1, TENT4A, CDC6, MAPK1, UBFD1, LOC100130691, BDH1, MSTO2P, PFN1, FLACC1, PRG4, FLII, LYST, KRI1, CLCN3, KBTBD4, RALGAPB,
CTDSPL2, MRPL42, NSFL1C, ACKR3, RMND5A, SLC7A2, TMEM126B, DCAKD, MROH8, LARP7, PTBP2, CAMK2D, FMN1, MED13L, ALS2, MRPS11, ANXA4, MPHOSPH10, SRGN, HABP4, TCP11, MRPS23, DUSP22, ZNF417, MAP1LC3B2,
LRRC46, HAVCR1, UBQLN3, PUM3, LOC100506122, GSTA4, RPS3A, SNORA71E, DDX19B, RPSA, PTGIS, ARHGEF17, LOC145837, LOC100506730, TNFRSF10B, FAM194C, SUPT6H, CLDN18, FASTKD1, LY75-CD302, MYL12A, ASPA, RRH, CLNS1A, DECR1,
MIR4456, HULC, SNORD45A, MIMS2, ATP13A3, LINC00862, MIR608, SETD2, CNIH2, TXNIP, TRNAU1AP, CMPK2, SLC19A2, ANKRD54, ZFAND2B, LINC00303, KLF5, DLX1, SNHG7, MRPS30, TNPO3, FCGBP, ABCB7, SYPL2, DUSP11,
RPS12, CRACR2A, DAPK3, KIF13B, PROM1, ZNF550, ITPKC, C1orf210, SHC1, H3C10, MALT1, GAS5, EEFSEC, MIR4781, UBE2E3, CPNE3, NINJ1, RAB2A, MRPL55, NME1-NME2, SLC38A3, REPS2, LOC731424, RFX5, SAE1,
OR2F2, CXXC5, CHMP4C, GOLGA1, OCEL1, TMEM256, SNX15, CPOX, BTC, RAB5IF, ARSD, KCTD9, TOM1L2, FERRY3, BCKDHA, TAF1B, CLDN25, CERS6, PFDN4, NAALADL2, TAF12, HNF1A, AGBL5, MTREX, YEATS4,
SLC39A4, ASPSCR1, ING3, PXK, COLGALT2, ZNF282, TMEM72-AS1, ZNF148, EIF5A2, ABTB1, RIOX1, KAT6A, MCM3, ALG1L1P, CYP8B1, CEP57L1, KIF12, PSAP, CCNDBP1, HDLBP, ALDH16A1, TTC33, REP15, TRAPPC12, RNF5P1,
SLC1A4, TMEM14B, HOXC9, TRIQK, OSER1, FHIP2A, GRK3, CALM1, TXNDC12, ZSCAN2, COX11, SCD, MIR641, LOC646626, RFX8, SRD5A3, DET1, PGAP3, NCOR1, MYLK3, NCDN, XRCC2, RIOK3, ESCO1, PCIF1,
MRPL50, ALOXE3, TOX4, UBE2F-SCLY, RPL7A, FYB2, TTR, PSKH1, NUP54, MIR376A1, TMEM79, INHBE, ZNF195, BLTP2, PDS5A, GMDS, PURG, TSEN15, BAG4, DAGLB, COMMD3-BMI1, CHRNA1, SNORA6, BIRC2, H1-10-AS1,
IFTAP, ORMDL3, AZGP1P1, KRTAP2-1, SRI, DEAF1, COPS4, CST5, SOX12, ZNF223, TMBIM6, EHF, ASTE1, ZNF614, PRR35, VMO1, C18orf63, CCNE2, RAPGEF1, SCLY, MIR330, MAP3K4, SLC22A7, OPRD1, RIGI,
SP5, DDX10, IRF2BP2, ASCL1, COX17, ZMYND11, CSTF3, TRA2A, ADAM28, STX5, SMAD7, ERICH1, HPDL, SH3BP5L, RBM48, IL13RA1, RPS14, HEATR6, FLNB, IDI1, IGF2BP1, RARA, SEPTIN10, FBXL8, TMSB4Y,
SRSF8, ZNF354B, MIR181B2, PI4KA, ZW10, SAC3D1, MIR4698, ZNF7, ULK4, ANKRD13A, TMEM117, TMEM255A, SEC14L1, CEP95, CD302, SNORD95, MNX1, COA6, ZNF569, DHRS2, ZNF428, SLC5A10, WDR37, PAX9, ELOVL2,
AKAP10, HMGA2, A1BG, DAD1, NEMP1, UBN1, RIPK4, LOC100129027, GNAL, FAT4, PRMT9, C16orf89, LOC285484, CTSL, S100P, FOXM1, KDSR, BCO1, IRS1, SINHCAF, EDN3, CCDC174, IFT22, HCAR1, PNLIPRP3,
MBNL3, STK4, JUND, KCND3, TBX2, ZNF367, COX10, KIF24, RSL1D1, KLHL42, PRR15L, FMC1, ZNF22, PMAIP1, EPOR, CLDN7, DNAJB3P, DPP4, CDC14A, SPRY1, FBXL18, CSTF1, SLC22A9, APOD, ZNF384,
PDSS1, DUOXA1, OSBPL10, CCDC78, SLC16A14, UST, HCAR3, CEACAM18, GM2A, CDK12, GLRX, HIPK3, CLU, RRM2, JAG1, RAB40B, CNOT6, THOP1, PRKCE, CISD2, RPL41, TATDN2, YAF2, CAPS2, ISOC1,
XAB2, NR1D2, LGALS8, PI4KB, REV3L, HNRNPUL1, SLC5A11, CFAP43, CCDC162P, RPL26, KDELR2, LOC100507194, RAB5B, TCF25, RPLP1, ZFP30, CD38, DCPH1, SLCO1B3, UFD1, MIR4775, UNC79, KAT6B, HKDC1, TSEN2,
METAP1D, KRTAP10-6, SMG1, GAREM1, TLE3, TTYH2, PROZ, LOC642236, FITM1, SNORD15A, CYP4F12, INTS13, ARHGEF11, CHPF2, HJV, ZFAT, KIF5C, NKAP, H1-0, ZHX2, CASD1, AGMAT, NAGPA, GDF15, SNORA63,
TSLIG1, MIR3150B, HAPLN3, PNPLA7, PHF21A, PHF19, MIR3134, AURKB, LOC148709, BLOC1S3, FHOD1, MST1L, CSF2, CETN2, VIP, RHOJ, ROCK1, MMP14, SPCS1, PIGL, CALR, FARP1, TRIM47, HPN, PLPPR1,
RPS27L, HNRNPH1, RAMP1, RELA, BTG1, ROBO4, KATNA1, H2AC2P, ERLEC1, IRF1, ASCL2, BLTP3B, STK3, VPS13A, SNORA17B, HINT2, CHD8, RTKN, DDIT4, ADH1A, RHOC, TRAPPC8, LOC100129046, ENO1-AS1, ADAM9,
MIR1185-1, ZNF799, IFRD1, ENPP3, ART4, TSPO2, IRAK1BP1, SNORD74, PLCXD3, ZNF233, SNW1, MICOS13, SAFB, IL13RA2, ADAR, CYP1B1, OGA, TLE1, ERCC3, UBE3A, KLHL38, CWF19L2, SLC9A8, OTUD6B, CFDP1,
APOA1, HNRNPD, PRSS3, POLR2M, PRDM15, MPHOSPH6, MTMR14, TCEANC2, MED4, NUDT7, MRPS21, IDH2, EIF2S3, RIPPLY1, PSME4, PLPP5, EPB41L2, HSPA9, KDM2B, LAYN, C12orf57, USP48, BUD23, CIMIP2B, KMT2A,
GNRH2, PCK2, GP2, TCEA1, FAM53C, TLX1, ADH1B, TSLIG3C, EGR1, ECE2, HNRNPF, CUEDC1, VAMP5, ALG11, DNAJC12, CEACAM3, SC5D, BSDC1, MGAT1, IFIT1, CLUHP3, SYN3, U2SURP, SORBS2, BACH2,
PLS3, YAP1, IKZF3, SLC36A1, MIR3926-2, SEPSECS, DNAJC6, DCAF17, KAT8, SLC25A12, ING1, UTP6, DOP1A, FAM76B, GHRL, POLR3E, MIR7-3, MIR4792, ATXN3, DIS3, NMT2, ANO5, TXLNA, NUP214, NUCB2,
ZDHHC9, PPIAL4A, SRPK1, ITGB1BP2, MB, GSX1, BTN2A2, KYNU, ZNF503-AS1, RPS27, PAIP2B, KPNA7, COX16, NECAB3, AHCY, PPP2R2A, CBLN3, SLC17A9, TMEM44, BZW2, SPAG8, LOC100652770, IFT38, ATG2A, TMT1A,
LRATD2, SRRM4, XRN1, CDC25C, RPS13, INTS14, MRGBP, CYP3A43, H4C3, THSD1P1, LY75, PRKN, FBL, TEKT1, SPRY2, LOC285000, PROCA1, SLC20A1, TMUB2, MYADM, BRD4, TLR1, AP1M1, NIP7, SRP14,
SLC39A6, SLC35E3, TUBGCP2, DRC2, MBTD1, NAALAD2, ARSB, RPRD1B, TSPAN6, PEDS1-UBE2V1, PPP2R5D, KCNS3, TRAPPC10, EP400P1, SNX3, MIR549A, PSMC3IP, ZFAND4, PNRC2, RAB13, RBM12B-AS1, BTBD8, SNRNP27, RAB7A, SIX1,
NBN, ZKSCAN8, FOXP1, STARD9, CASTOR3P, RBM25, LIM2, LSM12, CA9, SNX24, SERPINA12, BTN2A1, PRKAG2, SNHG20, LOC644189, SNORD59A, ASF1B, PRKRIP1, MIR4471, MICOS10-NBL1, YES1, SNORD56B, MYRF-AS1, TRPC4AP, IGFALS,
RPL37, GUSBP4, TMEM87A, GASK1B, PPIG, RAB21, PAQR4, PRM3, SEMA3F, GTPBP1, PNPO, STARD13, LOX, MIR1226, HYAL4, NECTIN3-AS1, JPH4, SPAG7, ATF7IP2, EIF2AK2, RPS26, MXD4, PTMS, RPL5, NCOA5,
HSD11B1L, EFHD2, RCAN3, DNAJC25-GNG10, OPA3, PTHLH, PHRF1, CRISP3, TJP2, CDK10, UCK1, HNRNPLL, RAD51C, SLC2A3, ENO2, PEMT, LOC399815, MAB21L3, BTN3A1, COMMD3, MLLT6, COPS5, GGH, PDIA5, PATL1,
STAU2, STX10, DENR, MTRFR, SIDT2, WDR25, SEPHS2, SLC25A38, ECM2, ACSS2, SF3B6, SEC24B-AS1, OR4K5, TPP2, AXIN2, SNORD96A, NEK2, TCHP, SNORA3B, AFM, NR4A3, TRIB2, INO80B-WBP1, SKIL, H2AC4,
MMACHC, COPRS, LCAT, DST, RAP1GDS1, MIR1538, CTHRC1, PANX2, SERTAD4, TMEM167A, SDK1, HJURP, ATP7B, IGSF23, CELA2A, SPEG, PXMP4, TSPYL1, BTF3L4, AKR1B10, PIK3R4, MFN2, DEPDC7, SLC9A1, RNASEH2B,
CTNND1, ABCB8, CFD, RUSC2, DGKI, SIRT2, POLR2D, DBF4B, GLYCTK, RTCB, SPR, CSAD, C21orf91, ZNF160, MOK, RANGAP1, PGC, CFLAR, GGNBP2, CCDC40, VCAN, SIX5, FANCM, TAS2R19, USP54,
HES6, SPTBN2, ANAPC15, GUCA2A, VPS4B, CREB3L4, CHAF1A, STARD7, RBBP4, NDUFC1, CEACAM6, TM7SF3, CTTN, OBI1, ELOVL6, SCN2B, MIR1260B, MIR3605, SCAND3, NR2F2, GGCX, LGALS8-AS1, GCC2, IGHMBP2, AGA,
WWC2, GSDMB, RAB11B, INTS15, INO80, ACOT7, MTF2, SLC38A8, MBP, HERPUD2, TEX14, TNR, TPRKB, FAM220A, SEC23A, BCAS2, FGD3, FBXO16, GPX2, HAPLN2, TET1, PKN2, CSNK1A1, ARHGEF12, ZNF625-ZNF20,
TEX261, ZNF644, BBS4, BTRC, OBSL1, EPB41L4A-AS1, BAIAP2
